Notch receptor processing (GO:0007220)
Homo sapiens, miEAA, GO Annotations indirect mature

microRNAs (146):
hsa-miR-6132 hsa-miR-6878-5p hsa-miR-4505 hsa-miR-6731-3p hsa-miR-6758-5p hsa-miR-3064-5p hsa-miR-3202 hsa-miR-181b-5p hsa-miR-372-3p hsa-miR-4450 hsa-miR-939-3p hsa-miR-183-5p hsa-miR-649 hsa-miR-3652 hsa-miR-302a-3p hsa-miR-5695 hsa-miR-935 hsa-miR-6852-5p hsa-miR-6769b-5p hsa-miR-1297 hsa-miR-92a-2-5p hsa-miR-23a-3p hsa-miR-491-5p hsa-miR-5009-3p hsa-miR-6728-3p
hsa-miR-6783-5p hsa-miR-627-5p hsa-miR-520b-3p hsa-miR-181d-5p hsa-miR-6769a-5p hsa-miR-3678-3p hsa-miR-4284 hsa-miR-6783-3p hsa-miR-4756-5p hsa-miR-181a-5p hsa-miR-181c-5p hsa-miR-373-3p hsa-miR-6510-5p hsa-miR-519d-5p hsa-miR-129-5p hsa-miR-8085 hsa-miR-149-5p hsa-miR-3612 hsa-miR-3192-5p hsa-miR-302b-3p hsa-miR-769-5p hsa-miR-6792-5p hsa-miR-27b-3p hsa-miR-1343-3p hsa-miR-339-5p
hsa-miR-6788-5p hsa-miR-924 hsa-miR-152-3p hsa-miR-520e-3p hsa-miR-30c-2-3p hsa-miR-30c-1-3p hsa-miR-374c-5p hsa-miR-3691-3p hsa-miR-5787 hsa-miR-130a-5p hsa-miR-512-3p hsa-miR-548aj-3p hsa-miR-7854-3p hsa-miR-519a-3p hsa-miR-93-3p hsa-miR-2355-5p hsa-miR-548x-3p hsa-miR-548ah-3p hsa-miR-6882-5p hsa-miR-302d-3p hsa-miR-4323 hsa-miR-6851-5p hsa-miR-6842-3p hsa-miR-155-5p hsa-miR-519b-3p
hsa-miR-16-5p hsa-miR-214-5p hsa-miR-6799-5p hsa-miR-1323 hsa-miR-4747-5p hsa-miR-655-3p hsa-miR-548am-3p hsa-miR-1321 hsa-miR-218-5p hsa-miR-6857-5p hsa-miR-7856-5p hsa-miR-4465 hsa-miR-515-5p hsa-miR-4725-3p hsa-miR-186-5p hsa-miR-5000-5p hsa-miR-26b-5p hsa-miR-5699-5p hsa-miR-2467-3p hsa-miR-650 hsa-miR-23c hsa-miR-6731-5p hsa-miR-520a-3p hsa-miR-5196-5p hsa-miR-548o-3p
hsa-miR-4477b hsa-miR-548aq-3p hsa-miR-6748-3p hsa-miR-5697 hsa-miR-3173-3p hsa-miR-26a-5p hsa-miR-4271 hsa-miR-122-5p hsa-miR-519c-3p hsa-miR-455-5p hsa-miR-520d-3p hsa-miR-562 hsa-miR-375-3p hsa-miR-519e-5p hsa-miR-6891-5p hsa-miR-654-5p hsa-miR-302c-3p hsa-miR-541-3p hsa-miR-6819-3p hsa-miR-338-3p hsa-miR-6780b-5p hsa-miR-6504-5p hsa-miR-6836-5p hsa-miR-23b-3p hsa-miR-4428
hsa-miR-4726-3p hsa-miR-5580-5p hsa-miR-24-3p hsa-miR-145-5p hsa-miR-3158-5p hsa-miR-7515 hsa-miR-4262 hsa-miR-4430 hsa-miR-6877-3p hsa-miR-10a-5p hsa-miR-520c-3p hsa-miR-548ae-3p hsa-miR-6722-5p hsa-miR-3689d hsa-miR-21-5p hsa-miR-302e hsa-miR-548j-3p hsa-let-7b-5p hsa-miR-6742-3p hsa-miR-5195-3p hsa-miR-4739
